Organism: Homo sapiens
Source: Harmonizome dataset Pathway Commons Protein-Protein Interactions
Set type: interacting protein
Association: protein-protein associations from low-throughput or high-throughput protein-protein interaction data
Measurement: association by data aggregation

Genes (511):
AARS1, ABCD1, ABRAXAS2, ACLY, ACOT8, ACTG1, ACTG2, ACTL6A, ACTN1, ACTN2, ACTN3, ACTN4, ACTR5, ACTR8, ADK, ADRM1, AFG3L2, AGPAT5, AHCY, AHNAK2, AIMP1, ALAD, ALDH18A1, ALDH1L2, ALDH2,
AMER1, ANAPC1, ANAPC10, ANAPC11, ANAPC2, ANAPC4, ANAPC5, ANAPC7, AP1B1, AP2B1, AP3B1, APC, APEH, ARHGAP4, ARHGEF2, ARHGEF7, ATAD1, ATAD3A, ATAD3C, ATG7, ATL3, ATP1A1, ATP1A2, ATP1A3, ATP1A4,
ATP2A1, ATP2A2, ATP2A3, ATP2B1, ATP2B2, ATP2B3, ATP2B4, ATP4A, ATP5F1B, ATP6V1A, ATP6V1B2, ATP6V1H, ATXN10, AXIN1, BABAM1, BABAM2, BAG6, BTRC, BUB1B, BUB3, BZW2, CAMK2D, CAND1, CANX, CAP1,
CAPN2, CAPZA1, CARD9, CARS1, CAT, CCNA1, CCNA2, CCNE1, CCNE2, CCT2, CCT3, CCT5, CCT6A, CCT7, CCT8, CDC16, CDC20, CDC23, CDC26, CDC27, CDC37, CDK1, CDK2, CERS2, CHI3L1,
CKAP4, CKS1B, CLGN, CLTC, CNOT10, CNOT11, CNOT3, COLGALT1, COPA, COPB1, COPB2, COPE, COPG1, COPG2, COPS2, COPS3, COPS4, COPS5, COPS6, COPS7A, COPS8, CORO7, CPSF6, CPT1A, CSDE1,
CSE1L, CSNK1A1, CSTF3, CTPS1, CTPS2, CUL1, CUL3, CUL4A, CUL4B, CUL5, CYFIP1, CYFIP2, CYRIA, CYRIB, DARS1, DCTN2, DDB1, DDOST, DHCR24, DHCR7, DHX15, DHX9, DLST, DNAJA1, DNAJA2,
DNAJC9, DNM1, DNM1L, DNM2, DNM3, DOCK8, DPYSL2, DYNC1I2, DYNC1LI2, ECPAS, EEF1D, EEF1G, EEF2, EFTUD2, EIF3B, EIF3D, EIF3F, EIF3H, EIF4A1, EIF4A2, EIF4G1, EIF4G3, ELMO2, ELOB, ELOC,
ERGIC3, ERLIN1, ERLIN2, ESYT1, ESYT2, EXOC5, FAF2, FAR1, FASN, FDFT1, FKBP8, FZR1, GALK1, GARS1, GART, GFPT1, GFPT2, GLI3, GMPS, GNA12, GNA13, GNAI2, GNAI3, GNAL, GNAO1,
GNAS, GNAT3, GRB2, GRK2, GRK3, GSK3B, HADHA, HADHB, HARS1, HAT1, HEATR3, HECW1, HNRNPD, HNRNPH1, HNRNPM, HNRNPR, HSP90AA1, HSP90AA2P, HSP90AA4P, HSP90AB1, HSP90AB2P, HSP90AB4P, HSP90B1, HSPA9, HSPD1,
HUWE1, IARS1, IDH1, IDH2, IKBIP, IKBKB, IKBKE, IKBKG, ILKAP, IMMT, IMPDH2, INO80, INO80B, INO80C, INO80D, INO80E, INSIG2, IPO5, IPO7, IPO8, IPO9, ITCH, ITGB2, KARS1, KCTD12,
KHSRP, KIF5A, KIF5B, KIF5C, KLC1, KLHL12, KPNB1, KTN1, LANCL1, LARS1, LCP1, LMAN2, LPCAT1, LPCAT2, LRPPRC, LRRC8C, M6PR, MAD2L1, MAPK1, MARS1, MAX, MCC, MCM2, MCM4, MCM6,
MCRS1, MITF, MOGS, MSH2, MTA2, MYC, MYH9, MYO1E, MYO1F, NCAPG, NCKAP1L, NCSTN, NDUFS1, NEDD8, NEK9, NFKB1, NFRKB, NIBAN1, NOMO1, NONO, NOS2, NRDC, NSF, NUCLEOLIN, NUDCD2,
NUMB, OAZ1, OAZ2, OAZ3, OGDH, OGDHL, OLA1, OLIG1, OPLAH, OTULINL, PAAF1, PABPC1, PABPC3, PABPC4, PAICS, PCBP1, PCBP2, PCK1, PDCD6IP, PDHA1, PDHB, PDIA6, PFKL, PFKP, PHGDH,
PLAA, PLEKHB2, PLIN3, PLOD1, PLS1, PLS3, POLD1, PPA2, PPP1CA, PPP1CB, PPP1CC, PPP2CA, PPP2CB, PPP2R1A, PPP2R1B, PPP2R2A, PPP2R5A, PPP2R5B, PPP2R5C, PPP2R5D, PPP2R5E, PPT1, PRICKLE1, PRKAB1, PRKACA,
PRKACB, PRKAG1, PRKCD, PRKDC, PRKN, PRMT1, PRMT5, PRR4, PSMA1, PSMA2, PSMA3, PSMA4, PSMA5, PSMA6, PSMA7, PSMA8, PSMB1, PSMB2, PSMB3, PSMB4, PSMB5, PSMB6, PSMB7, PSMC1, PSMC2,
PSMC3, PSMC4, PSMC5, PSMC6, PSMD1, PSMD10, PSMD11, PSMD12, PSMD13, PSMD2, PSMD3, PSMD4, PSMD5, PSMD6, PSMD7, PSMD8, PSME1, PSME2, PSME3, PSME4, PTK2B, PTPN2, QARS, RAD23A, RAD23B,
RARS1, RBBP4, RBM15B, RBX1, REL, RELA, REX1BD, RGPD6, RNF11, RNF146, RNF20, RNH1, RNPEP, RPLP0, RPS27A, RPS6KA1, RPS6KA2, RPS6KA3, RRM1, RUVBL1, RUVBL2, SART3, SCAMP3, SCCPDH, SCFD2,
SCYL1, SDHA, SEC23B, SEC63, SEM1, SERPINB8, SERPINH1, SF3A1, SFXN3, SH3BP1, SKP1, SKP2, SLC1A5, SLC25A12, SLC25A13, SLC25A24, SLC3A2, SLC7A5, SMARCB1, SMURF2, SQOR, SRPRA, SRPRB, STAT3, STUB1,
STXBP2, SUCLA2, SUFU, SUMO2, SUN2, SURF4, SYNCRIP, TAF1, TARS1, TECR, TFPT, TIMM50, TMPO, TNKS, TNKS2, TNPO1, TNPO2, TPP1, TRAF6, TRAP1, TRIM28, TRIP13, TUBAL3, TUBB1, TUBB3,
TUBB4A, TUBB8, TUFM, TXNL1, UBA1, UBA52, UBA7, UBB, UBC, UBE2C, UBE2D1, UBE2E1, UBE3A, UBE3C, UBQLN1, UCHL5, UQCRC2, USP14, USP15, USP9Y, VARS1, VCP, VDAC2, VPS35, WASHC5,
WDR77, XPO1, XPO4, XPO7, XPOT, XRCC4, XRCC5, XRCC6, YY1, ZMPSTE24, ZWILCH

Gene set: PSMD14
proteasome (prosome, macropain) 26S subunit, non-ATPase, 14. This gene encodes a component of the 26S proteasome. The 26S proteasome is a large multiprotein complex that catalyzes the degradation of ubiquitinated intracellular proteins. The encoded protein is a component of the 19S regulatory cap complex of the 26S proteasome and mediates substrate deubiquitination. A pseudogene of this gene is also located on the long arm of chromosome 2. [provided by RefSeq, Feb 2012] (NCBI Entrez Gene Database, 10213)
Link: http://www.ncbi.nlm.nih.gov/gene/10213
